Organism: Homo sapiens
Source: Gene Ontology annotations
Aspect: biological process
Evidence codes: IEA electronic annotation

Genes annotated directly (2):
- SCAP (SREBF chaperone): involved in, IEA
- ABCA1 (ATP binding cassette subfamily A member 1): involved in, IEA

GO term: response to vitamin B3
Any process that results in a change in state or activity of a cell or an organism (in terms of movement, secretion, enzyme production, gene expression, etc.) as a result of a vitamin B3 stimulus.
Identifier: GO:0033552
Parent terms: is a response to vitamin
